LEUTX (leucine twenty homeobox)
Homo sapiens, ChEA3 tissue library, osteoblast

Content: genes co-expressed with the factor in samples of this tissue

Co-expressed genes (1):
- XK (X-linked Kx blood group antigen, Kell and VPS13A binding protein)
